Organism: Homo sapiens
Source: Harmonizome dataset HumanCyc Pathways
Set type: pathway
Association: protein-pathway associations from curated pathways
Measurement: association by literature curation

Genes (20):
INPP5E, MTMR14, PMPCA, INPPL1, INPP5D, INPP5J, SYNJ1, PIP4P2, OCRL, INPP4A, TPTE2, MTMR3, SACM1L, INPP5F, INPP4B, INPP5K, SYNJ2, INPP5B, PTEN, PIP4P1

Set: 3-phosphoinositide degradation
Link: http://humancyc.org/HUMAN/NEW-IMAGE?type=PATHWAY&object=PWY-6368
